positive regulation of cell growth
Mus musculus, Gene Ontology annotations

Any process that activates or increases the frequency, rate, extent or direction of cell growth.

Identifier: GO:0030307
Synonyms: up regulation of cell growth; up-regulation of cell growth; upregulation of cell growth
Parent terms: is a regulation of cell growth; is a positive regulation of growth; is a positive regulation of cellular process
Regulates: positively regulates cell growth
Child terms with annotated genes: positive regulation of axon extension (57); positive regulation of collateral sprouting (14); positive regulation of sprouting of injured axon (4); positive regulation of cell growth involved in cardiac muscle cell development (18); positive regulation of chondrocyte hypertrophy (1); positive regulation of dendrite extension (29)
Aspect: biological process
Evidence codes: IBA biological aspect of ancestor; IDA direct assay; IEA electronic annotation; IGI genetic interaction; IMP mutant phenotype; ISO sequence orthology; ISS sequence or structural similarity; NAS non-traceable author statement

Genes annotated directly (27):
- Bcl2 (B cell leukemia/lymphoma 2): acts upstream of or within, ISO PMID:8022822
- Cib1 (calcium and integrin binding 1): involved in, IMP PMID:16982698
- Cryaa (crystallin, alpha A): acts upstream of or within, IMP PMID:9813033
- Csnk2a1 (casein kinase 2, alpha 1 polypeptide): involved in, ISS
- Ddx3x (DEAD box helicase 3, X-linked): involved in, ISS; ISO
- Dnph1 (2'-deoxynucleoside 5'-phosphate N-hydrolase 1): involved in, ISS; ISO; IEA
- F2 (coagulation factor II): acts upstream of or within, IGI with Serpine2 PMID:18398001
- Hemk2 (HemK methyltransferase 2, ETF1 glutamine and histone H4 lysine): acts upstream of or within, ISO PMID:18539146
- Hpn (hepsin): involved in, ISS; ISO
- Igfbp1 (insulin-like growth factor binding protein 1): involved in, IEA
- Kdm2b (lysine (K)-specific demethylase 2B): acts upstream of or within, IDA PMID:21540074
- Krt17 (keratin 17): involved in, IMP PMID:16710422
- Mapkap1 (mitogen-activated protein kinase associated protein 1): involved in, NAS PMID:22500797
- Mfsd2a (MFSD2 lysolipid transporter A, lysophospholipid): acts upstream of or within, IMP (occurs in white adipose tissue; occurs in adipocyte) PMID:23209793
- Mir155 (microRNA 155): acts upstream of or within, IDA PMID:24391219; IGI with Mir21a PMID:24391219
- Mir21a (microRNA 21a): acts upstream of or within, IDA PMID:24391219; IGI with Mir155 PMID:24391219
- Mir467a-1 (microRNA 467a-1): acts upstream of or within, IGI with Mir467a-2 PMID:21911408; IGI with Mir467a-3 PMID:21911408; IGI with Mir467a-4 PMID:21911408; IGI with Mir467a-5 PMID:21911408; 5 more
- Mlst8 (MTOR associated protein, LST8 homolog (S. cerevisiae)): involved in, NAS PMID:22500797; NAS PMID:25906254
- Mtor (mechanistic target of rapamycin kinase): involved in, NAS PMID:22500797; NAS PMID:25906254
- Mtpn (myotrophin): involved in, ISS; ISO
- Prr5 (proline rich 5 (renal)): involved in, NAS PMID:22500797
- Rictor (RPTOR independent companion of MTOR, complex 2): involved in, NAS PMID:22500797
- Rptor (regulatory associated protein of MTOR, complex 1): involved in, NAS PMID:25906254; IBA; ISO
- Sdcbp (syndecan binding protein): involved in, IMP PMID:26539120; IEA; ISO
- Sfn (stratifin): involved in, IDA PMID:16710422
- Sfrp2 (secreted frizzled-related protein 2): involved in, IDA PMID:10980594
- Slc25a33 (solute carrier family 25, member 33): involved in, IDA PMID:17596519; IEA; ISO

Genes annotated directly: involved in, ISO; IEA (9):
Avpr1a Map2k5 Cyba Cfl1 Avp Slc9a1 Hbegf Akt1 Ucn

Genes annotated directly: involved in, ISO (23):
- Acsl4 (acyl-CoA synthetase long-chain family member 4)
- Akap6 (A kinase anchor protein 6)
- Cd38 (CD38 antigen)
- Cntf (ciliary neurotrophic factor)
- Commd5 (COMM domain containing 5)
- Crk (Crk proto-oncogene, adaptor protein)
- Eif4g1 (eukaryotic translation initiation factor 4, gamma 1)
- Eif4g2 (eukaryotic translation initiation factor 4, gamma 2)
- Ep300 (E1A binding protein p300)
- Extl3 (exostosin-like glycosyltransferase 3)
- Flt4 (FMS-like tyrosine kinase 4)
- Igf1 (insulin-like growth factor 1)
- Il9 (interleukin 9)
- Il9r (interleukin 9 receptor)
- Ncoa3 (nuclear receptor coactivator 3)
- Ngf (nerve growth factor)
- Nrg1 (neuregulin 1)
- Ptk2 (PTK2 protein tyrosine kinase 2)
- Ptk2b (PTK2 protein tyrosine kinase 2 beta)
- Rhoa (ras homolog family member A)
- Sgk1 (serum/glucocorticoid regulated kinase 1)
- Tead1 (TEA domain family member 1)
- Uts2r (urotensin 2 receptor)

Genes annotated directly: involved in, IEA; ISO (18):
- Tgfbr1 (transforming growth factor, beta receptor I)
- Adam17 (a disintegrin and metallopeptidase domain 17)
- Brat1 (BRCA1-associated ATM activator 1)
- Sphk1 (sphingosine kinase 1)
- Exosc4 (exosome component 4)
- Lgi1 (leucine-rich repeat LGI family, member 1)
- Yap1 (yes-associated protein 1)
- Exosc9 (exosome component 9)
- Ino80 (INO80 complex subunit)
- Cxcl16 (C-X-C motif chemokine ligand 16)
- Cdc42 (cell division cycle 42)
- Taf9b (TATA-box binding protein associated factor 9B)
- Adam10 (a disintegrin and metallopeptidase domain 10)
- Exosc2 (exosome component 2)
- Sfrp1 (secreted frizzled-related protein 1)
- Ddx49 (DEAD box helicase 49)
- Mmp14 (matrix metallopeptidase 14 (membrane-inserted))
- Cep43 (centrosomal protein 43)

Genes annotated directly: involved in, ISS; IEA; ISO (16):
Cdkn2aip, Erbb2, Klhl22, Zfp639, Armc12, Ncbp1, Tgfb2, Trim32, Egfr, Supv3l1, Derl2, Slc44a4, Hdgfl2, Psmd10, Hyal1, Pabir1

Complexes and other annotated entities (2):
- mTORC1 complex: involved in, NAS PMID:25906254
- mTORC2 complex: involved in, NAS PMID:22500797

Further genes annotated to more specific terms (110):
- Bdnf (brain derived neurotrophic factor)
- Hamp2 (hepcidin antimicrobial peptide 2)
- Zfyve27 (zinc finger, FYVE domain containing 27)
- Efna5 (ephrin A5)
- Fxn (frataxin)
- Plaa (phospholipase A2, activating protein)
- Megf8 (multiple EGF-like-domains 8)
- Dcx (doublecortin)
- Mapt (microtubule-associated protein tau)
- Smad7 (SMAD family member 7)
- Adnp (activity-dependent neuroprotective protein)
- Ntn1 (netrin 1)
- Cyfip1 (cytoplasmic FMR1 interacting protein 1)
- Adcy10 (adenylate cyclase 10)
- Rasal1 (RAS protein activator like 1 (GAP1 like))
- Mul1 (mitochondrial ubiquitin ligase activator of NFKB 1)
- Trpv2 (transient receptor potential cation channel, subfamily V, member 2)
- Adrb1 (adrenergic receptor, beta 1)
- Syt1 (synaptotagmin I)
- Cpne9 (copine family member IX)
- Eif2b2 (eukaryotic translation initiation factor 2B, subunit 2 beta)
- Parp2 (poly (ADP-ribose) polymerase family, member 2)
- Slc23a2 (solute carrier family 23 (nucleobase transporters), member 2)
- Smurf1 (SMAD specific E3 ubiquitin protein ligase 1)
- Gsk3b (glycogen synthase kinase 3 beta)
- Sema7a (sema domain, immunoglobulin domain (Ig), and GPI membrane anchor, (semaphorin) 7A)
- Sirt1 (sirtuin 1)
- Unc13a (unc-13 homolog A)
- Dock4 (dedicator of cytokinesis 4)
- Cxcl12 (C-X-C motif chemokine ligand 12)
- Sema4d (sema domain, immunoglobulin domain (Ig), transmembrane domain (TM) and short cytoplasmic domain, (semaphorin) 4D)
- Slc25a4 (solute carrier family 25 (mitochondrial carrier, adenine nucleotide translocator), member 4)
- Sema5a (sema domain, seven thrombospondin repeats (type 1 and type 1-like), transmembrane domain (TM) and short cytoplasmic domain, (semaphorin) 5A)
- Reg1 (regenerating islet-derived 1)
- Cdh2 (cadherin 2)
- Golga4 (golgin A4)
- Ntrk3 (neurotrophic tyrosine kinase, receptor, type 3)
- Crabp2 (cellular retinoic acid binding protein II)
- Bcl11a (BCL11 transcription factor A)
- Syt4 (synaptotagmin IV)
- Dbn1 (drebrin 1)
- Wnt3 (WNT family member 3)
- Cxcr4 (C-X-C motif chemokine receptor 4)
- Shtn1 (shootin 1)
- Mecp2 (methyl CpG binding protein 2)
- Apoe (apolipoprotein E)
- Anapc2 (anaphase promoting complex subunit 2)
- Disc1 (disrupted in schizophrenia 1)
- Itsn2 (intersectin 2)
- Srf (serum response factor)
- Map1b (microtubule-associated protein 1B)
- Cpne5 (copine V)
- Rtn4 (reticulon 4)
- Wnt5a (WNT family member 5A)
- Syt17 (synaptotagmin XVII)
- Fdps (farnesyl diphosphate synthetase)
- Jup (junction plakoglobin)
- Macf1 (microtubule-actin crosslinking factor 1)
- Wnt3a (WNT family member 3A)
- Cacng7 (calcium channel, voltage-dependent, gamma subunit 7)
- Rufy3 (RUN and FYVE domain containing 3)
- Ddx39b (DEAD box helicase 39b)
- Tnfrsf12a (tumor necrosis factor receptor superfamily, member 12a)
- Pafah1b1 (platelet-activating factor acetylhydrolase, isoform 1b, subunit 1)
- Afdn (afadin, adherens junction formation factor)
- Ctnnd2 (catenin delta 2)
- Fn1 (fibronectin 1)
- Cdh4 (cadherin 4)
- Sh3glb1 (SH3-domain GRB2-like B1 (endophilin))
- Trpc5 (transient receptor potential cation channel, subfamily C, member 5)
- Myo5b (myosin VB)
- Pin1rt1 (peptidyl-prolyl cis/trans isomerase, NIMA-interacting 1, retrogene 1)
- Cdkl5 (cyclin dependent kinase like 5)
- Syt3 (synaptotagmin III)
- Nr3c1 (nuclear receptor subfamily 3, group C, member 1)
- Trip10 (thyroid hormone receptor interactor 10)
- Prkn (parkin RBR E3 ubiquitin protein ligase)
- Pum2 (pumilio RNA-binding family member 2)
- Pin1 (peptidyl-prolyl cis/trans isomerase, NIMA-interacting 1)
- Twf2 (twinfilin actin binding protein 2)
- Bmpr2 (bone morphogenetic protein receptor type 2)
- Vim (vimentin)
- Map3k13 (mitogen-activated protein kinase kinase kinase 13)
- Nedd4l (neural precursor cell expressed, developmentally down-regulated gene 4-like)
- Pak1 (p21 (RAC1) activated kinase 1)
- Ilk (integrin linked kinase)
- Rnf157 (ring finger protein 157)
- Picalm (phosphatidylinositol binding clathrin assembly protein)
- Nrp1 (neuropilin 1)
- Islr2 (immunoglobulin superfamily containing leucine-rich repeat 2)
- Ist1 (IST1 factor associated with ESCRT-III)
- Rims1 (regulating synaptic membrane exocytosis 1)
- Islr (immunoglobulin superfamily containing leucine-rich repeat)
- Hamp (hepcidin antimicrobial peptide)
- Cpne6 (copine VI)
- Ccn4 (cellular communication network factor 4)
- Ndel1 (nudE neurodevelopment protein 1 like 1)
- Arhgap32 (Rho GTPase activating protein 32)
- L1cam (L1 cell adhesion molecule)
- Vegfa (vascular endothelial growth factor A)
- Rnd2 (Rho family GTPase 2)
- Dscam (DS cell adhesion molecule)
- Edn1 (endothelin 1)
- Limk1 (LIM domain kinase 1)
- Rims2 (regulating synaptic membrane exocytosis 2)
- Syt2 (synaptotagmin II)
- Gdi1 (GDP dissociation inhibitor 1)
- Pou4f2 (POU domain, class 4, transcription factor 2)
- Lrp1 (low density lipoprotein receptor-related protein 1)
- Lpar3 (lysophosphatidic acid receptor 3)
